Gene set: pdpk1
Organism: Homo sapiens
Source: Harmonizome dataset GeneRIF Biological Term Annotations
Set type: biological term
Association: gene-biological term associations from literature-supported statements describing functions of genes
Measurement: association by literature curation
3-phosphoinositide dependent protein kinase 1.  (NCBI Entrez Gene Database, 5170)

Genes (7):
- PIK3CA (phosphatidylinositol-4,5-bisphosphate 3-kinase catalytic subunit alpha)
- AKT1 (AKT serine/threonine kinase 1)
- PDPK1 (3-phosphoinositide dependent protein kinase 1)
- MID1 (midline 1)
- PTEN (phosphatase and tensin homolog)
- AKT3 (AKT serine/threonine kinase 3)
- AKT2 (AKT serine/threonine kinase 2)
